Pathway: BIOCARTA_PLATELETAPP_PATHWAY
Species: Homo sapiens
Database: MSigDB C2, Enrichment Map gene sets

Genes (12):
COL4A5, COL4A3, F2, PLG, PLAT, F9, COL4A6, F11, COL4A1, APP, COL4A2, COL4A4
